Gene list: ZNF716 human tf ARCHS4 coexpression
Species: Homo sapiens
Database: Enrichr library ARCHS4 TFs Coexp
Set type: genes whose expression correlates most with the named gene across public RNA-seq samples
Resource: http://amp.pharm.mssm.edu/archs4

Genes (299):
AAMDC, ABCB9, AC005176.2, AC010287.1, AC012454.4, AC016712.1, AC073065.3, AC110926.4, AC156455.2, ACKR2, ACOXL, ACTG1P9, ADAMTS4, ADAMTSL3, ADGRD2, AL049794.1, AL353898.1, AL354828.2, ALG14, AMD1P4, ANKRD62, AP005901.1, AP006285.1, AP006285.2, AP1S3,
AP4S1, ASB18, ATP1A4, BCAS4, BNIP3P28, BNIP3P37, BRDT, C12orf43, C12orf60, C17orf75, C1orf167, C1orf56, C2CD3, C2orf81, C2orf92, C4orf36, C5AR2, C6orf141, C9orf85, CA5A, CABP4, CASP16P, CATIP, CATSPER2, CATSPERG,
CCDC122, CCDC27, CCNB3P1, CEACAM22P, CEP112, CFAP74, CFAP92, CFAP97D1, CHAF1B, CHRNA7, CHST12, CLN3, CMB9-22P13.1, CMC2, CNKSR3, CNR2, CRPPA, CRX, CTB-134H23.3, CTC-281F24.3, CTD-2521M24.4, CTD-2542C24.2, CYP3A43, DISP2, DOCK8-AS1,
EFCAB11, F2RL3, FAAP24, FAM153CP, FAM221A, FBXL20, FBXO48, FER1L5, FLJ42102, FOXL2NB, FOXR1, GALR1, GEMIN6, GTF2IP7, GTF2IRD2, GYG2P1, HAP1, HCAR1, HERC2P5, HERC2P8, HMGB1P39, HYKK, HYPK, IFT22, IZUMO1,
IZUMO2, KB-1980E6.2, KCNG4, KHDC1P1, KIF6, KIR3DX1, KLF17, KRTAP9-6, LCTL, LDHBP1, LINC02210, LINC03042, LRMDA, LRRC36, LRRC57, LRRC74B, LRRC74BNL, LRTOMT, LYPD5, MAS1, MCF2L2, MDS2, MED15P9, METTL21A, METTL2B,
MGAT4C, MGC2752, MKRN9P, MOGAT3, MORN3, MPLKIP, MRLN, MRPS17P1, MTND1P10, MTND4P30, MYCBPAP, NAALADL2, NANOGNB, NEK5, NMNAT1, NPAP1, NUBPL, NUGGC, OLA1P2, OLA1P3, OLAH, OPA3, OPHN1, OR7D2, OR7E94P,
ORC4, ORC6, P2RX5-TAX1BP3, PAAF1, PCDHA9, PCDHB1, PCDHB13, PDCD6IPP2, PDE11A, PDE4C, PDZD7, PGBD4, PKD1L2, PLA2G4C, PLEKHD1, PLPP2, POLN, POLR1G, PPP5D1P, PRAMEF18, PRAMEF19, PRAMEF25, PRR19, PRSS27, PSMD10P2,
PTGR2, PTGR3, RBM22P2, RBMY2FP, RHBG, RILPL1, RNF125, RP1-296G17.3, RP1-34L19.1, RP11-111M22.2, RP11-153I24.5, RP11-153M7.3, RP11-15G8.1, RP11-169L17.3, RP11-252A24.2, RP11-257K9.8, RP11-266L9.1, RP11-270M14.1, RP11-286N22.8, RP11-2I17.1, RP11-307A17.2, RP11-339B9.1, RP11-346I3.2, RP11-402K9.1, RP11-503N18.5,
RP11-551L14.4, RP11-566K19.12, RP11-570L14.1, RP11-586D19.1, RP11-648O15.1, RP11-74M13.4, RP11-77H9.1, RP11-809N15.3, RP11-820K3.3, RP4-701O16.5, RP5-1000K24.2, RPS6KA5, RPS6P20, SCRG1, SH2D3A, SH2D6, SLC14A2, SLC25A16, SLC25A45, SLC26A8, SLC27A5, SLC30A2, SLC35E3, SLC36A2, SLC52A1,
SLC9A4, SNRNP35, SPACA6, SPATA6L, SPINK9, SPIRE2, STPG1, TAF1L, TBXA2R, TCEANC2, TCF23, TERB1, TLCD2, TMC7, TMEM105, TMEM116, TMEM192, TMEM213, TMEM266, TMEM68, TMPRSS11BNL, TOGARAM2, TPTE2P2, TRIM73, TRMT10B,
TSLIG3C, TSPAN10, TSSC2, UQCRHL, USHBP1, XKR9, XPNPEP3, YWHAQP5, ZBTB25, ZBTB8A, ZBTB8B, ZC3H8, ZIM3, ZKSCAN3, ZNF101, ZNF169, ZNF26, ZNF268, ZNF273, ZNF283, ZNF320, ZNF333, ZNF347, ZNF382, ZNF506,
ZNF527, ZNF556, ZNF583, ZNF665, ZNF674, ZNF684, ZNF70, ZNF713, ZNF726, ZNF735, ZNF766, ZNF774, ZNF788P, ZNF791, ZNF793, ZNF8, ZNF843, ZNF850, ZNF891, ZNF969P, ZNF99, ZSCAN4, ZSCAN5B, ZYG11A
